Organism: Drosophila melanogaster
Source: FlyEnrichr library KEGG 2019
Set type: genes taking part in a curated pathway

Genes (61):
- BCAS2 (BCAS2)
- CG10077 (uncharacterized protein)
- CG10333 (uncharacterized protein)
- CG11964 (uncharacterized protein)
- CG14443 (uncharacterized protein)
- CG15525 (uncharacterized protein)
- CG1622 (uncharacterized protein)
- CG17266 (uncharacterized protein)
- CG17768 (uncharacterized protein)
- CG2021 (uncharacterized protein)
- CG2685 (uncharacterized protein)
- CG4119 (uncharacterized protein)
- CG42724 (uncharacterized protein)
- CG4849 (uncharacterized protein)
- CG6015 (uncharacterized protein)
- CG6418 (uncharacterized protein)
- CG7907 (uncharacterized protein)
- CG9344 (uncharacterized protein)
- CG9346 (uncharacterized protein)
- crn (crooked neck)
- Dim1 (Dim1)
- fand (fandango)
- Hel25E (Helicase at 25E)
- hoip (hoi-polloi)
- Hrb87F (Heterogeneous nuclear ribonucleoprotein at 87F)
- Hrb98DE (Heterogeneous nuclear ribonucleoprotein at 98DE)
- l(1)10Bb (lethal (1) 10Bb)
- LS2 (Large Subunit 2)
- mago (mago nashi)
- noi (noisette)
- PQBP1 (Poly-glutamine tract binding protein 1)
- Prp18 (Prp18)
- Prp19 (Pre-RNA processing factor 19)
- Prp3 (Precursor RNA processing 3)
- Prp40 (pre-mRNA processing factor 40)
- Prp5 (pre-mRNA processing factor 5)
- Prp8 (pre-mRNA processing factor 8)
- SC35 (SR family splicing factor SC35)
- Sf3a1 (Splicing factor 3a subunit 1)
- Sf3a2 (Splicing factor 3a subunit 2)
- Sf3b2 (Splicing factor 3b subunit 2)
- Sf3b3 (Splicing factor 3b subunit 3)
- Sf3b5 (Splicing factor 3b subunit 5)
- Sf3b6 (Splicing factor 3b subunit 6)
- Slu7 (Slu7)
- SmD1 (Small ribonucleoprotein particle protein SmD1)
- SmD2 (Small ribonucleoprotein particle protein SmD2)
- SmD3 (Small ribonucleoprotein particle protein SmD3)
- snRNA:U2:14B (small nuclear RNA U2 at 14B)
- snRNA:U2:38ABa (small nuclear RNA U2 at 38AB a)
- snRNA:U2:38ABb (small nuclear RNA U2 at 38AB b)
- snRNP-U1-70K (small ribonucleoprotein particle U1 subunit 70K)
- snRNP-U1-C (small ribonucleoprotein particle U1 subunit C)
- Spx (Spliceosomal protein on the X)
- Tango4 (Transport and Golgi organization 4)
- tsu (tsunagi)
- U2af38 (U2 small nuclear riboprotein auxiliary factor 38)
- U4-U6-60K (U4-U6 small nuclear riboprotein factor 60K)
- Usp39 (Ubiquitin specific protease 39)
- x16 (x16 splicing factor)
- ytr (yantar)

Set: Sf3b1
